congenital muscular dystrophy-dystroglycanopathy type A7
Mus musculus, Alliance of Genome Resources disease annotations

A congenital muscular dystrophy-dystroglycanopathy type A that has material basis in homozygous or compound heterozygous mutation in ISPD on 7p21.2-p21.1.

Identifier: DOID:0111234
Synonyms: congenital muscular dystrophy-dystroglycanopathy A7; congenital muscular dystrophy-dystroglycanopathy with brain and eye anomalies, type A7; MDDGA7; muscular dystrophy-dystroglycanopathy (congenital with brain and eye anomalies), type A, 7; Walker-Warburg syndrome or muscle-eye-brain disease, ISPD-related
Parent terms: is a congenital muscular dystrophy-dystroglycanopathy type A
Evidence codes: IEA electronic annotation

Associated genes (1):
- Crppa (CDP-L-ribitol pyrophosphorylase A): implicated via orthology, IEA based on CRPPA (Hsa)
